Organism: Candida albicans SC5314
Source: Gene Ontology annotations
Aspect: biological process
Evidence codes: IBA biological aspect of ancestor; IEA electronic annotation; IMP mutant phenotype

Genes annotated directly (3):
- SKY2: acts upstream of or within, IMP PMID:35601106
- PTR22 (Ptr22p): acts upstream of or within, IEA | involved in, IBA
- PTR2 (Ptr2p): involved in, IBA

GO term: dipeptide import across plasma membrane
The directed movement of a dipeptide from outside of a cell, across the plasma membrane and into the cytosol.
Identifier: GO:0140206
Parent terms: is a dipeptide transmembrane transport; is a oligopeptide import across plasma membrane
